Organism: Pseudomonas aeruginosa PAO1
Source: Gene Ontology annotations
Aspect: molecular function
Evidence codes: IEA electronic annotation

Genes annotated directly (1):
- modC (molybdenum ABC transporter ATP-binding protein ModC): enables, IEA

GO term: ABC-type molybdate transporter activity
Enables the transfer of a solute or solutes from one side of a membrane to the other according to the reaction: ATP + H2O + molybdate(out) = ADP + phosphate + molybdate(in).
Identifier: GO:0015412
Synonyms: molybdate ABC transporter
Parent terms: is a molybdate ion transmembrane transporter activity; is a ABC-type transporter activity
